# hematopoietic progenitor cell differentiation

Organism: Homo sapiens
Source: miEAA, miRPathDB GO Biological process mature

microRNAs (12):
hsa-miR-139-5p, hsa-miR-200a-3p, hsa-miR-218-5p, hsa-miR-27a-3p, hsa-miR-27b-3p, hsa-miR-29b-1-5p, hsa-miR-324-5p, hsa-miR-331-3p, hsa-miR-378a-3p, hsa-miR-422a, hsa-miR-6789-5p, hsa-miR-9-5p
